# nickel cation binding

Organism: Arabidopsis thaliana
Source: Gene Ontology annotations
Aspect: molecular function
Evidence codes: IDA direct assay; IEA electronic annotation; IPI physical interaction; ISS sequence or structural similarity

Binding to a nickel (Ni) cation.

Genes annotated directly (9):
- LEA4-5 (Late Embryogenesis Abundant 4-5): enables, IPI with ChEBI:49786 PMID:29892507
- ERD10 (Dehydrin family protein): enables, IDA PMID:11049741
- CP12-3 (CP12 domain-containing protein 3): enables, ISS
- CP12-1 (CP12 domain-containing protein 1): enables, ISS
- COR47 (cold-regulated 47): enables, IDA PMID:11049741
- RAB18: enables, IDA PMID:11049741
- LTI30 (dehydrin family protein): enables, IDA PMID:11049741
- CP12-2 (CP12 domain-containing protein 2): enables, ISS
- AT1G54410 (dehydrin family protein): enables, IDA

Genes annotated directly: enables, IEA (8):
- ARD1 (acireductone dioxygenase 1)
- ARD3 (acireductone dioxygenase 3)
- ARD4 (RmlC-like cupins superfamily protein)
- ATARD2 (RmlC-like cupins superfamily protein)
- URE (urease)
- URED (urease accessory protein D)
- UREF (urease accessory protein F)
- UREG (urease accessory protein G)

Identifier: GO:0016151
Synonyms: Ni binding; nickel binding
Parent terms: is a transition metal ion binding
